PMC10020087-41388 2023 2602 MOESM3 ESM.xlsx-MDAMB231 KD-Gene Name AR
Homo sapiens, Enrichr library Rummagene transcription factors

Study: PMC10020087
Set type: gene sets mined from supplementary tables of open-access papers
Resource: https://rummagene.com/

Genes (301):
ABCD2, ACTA2, ACTBL2, ADAMTS6, ADAMTSL4, ADAT3, ADGRF1, ADGRF4, ADM2, AGR2, AGT, AK5, ALOX5AP, ALPG, ALPI, ALPP, ANKRD11, APLP1, ARHGAP22, ARRDC4, ATOH8, ATP6V0D2, B4GALNT3, BCL2A1, BCL7B,
BEST3, BMF, BMP2, C1QTNF9, C1QTNF9B, CA9, CALCR, CALM3, CAPN8, CAST, CBX5, CCL20, CCR7, CD14, CDK6, CFB, CLMN, CMKLR1, COL15A1, COLGALT2, CPE, CREB3L3, CRISPLD2, CSF2, CSF3,
CXCL1, CXCL2, CXCL3, CYFIP2, CYP1B1, CYP27B1, CYSRT1, DENND11, DMBT1, DPP9, DSCAM, DTD1, DUSP8, DYSF, EBF4, ECE2, EGLN3, ELAC1, EML2, EMX1, EPHA3, EREG, ERICH2, ESM1, EVI2B,
FAM228B, FAM78A, FCHO1, FGF14, FGFR4, FLI1, FLT1, FLVCR2, FN1, FOS, FOXRED2, G0S2, GAA, GALR2, GJB2, GKN2, GLP2R, GPR160, GPR162, GPRC5B, GPRC5C, GRIN2D, GSTP1, H2AC4, H2AC8,
H2BC11, H3C13, H3C14, H3C15, H3C2, HES7, HID1, HLA-DRA, HLA-DRB1, HLA-DRB3, HLA-DRB4, HLA-DRB5, HMGCL, HPGD, HTR1F, ICAM1, ID1, ID2, ID3, ID4, IL11, IL12A, IL17D, IL1B, IL24,
IL6, INHBB, ITGA10, ITGB4, ITLN1, ITLN2, JAKMIP2, KCNE5, KCNQ4, KCTD4, KDM4D, KDM4E, KDM4F, KISS1, KRTAP2-1, KRTAP2-2, KRTAP2-3, KRTAP2-4, L1CAM, LAMA3, LATS2, LCN2, LEFTY1, LGR5, LONRF1,
LPIN1, LRRN4, LUM, MAL2, MALL, MALRD1, MAML3, MAP2, MAP3K7CL, MARCHF4, MAST1, MBLAC1, MDK, MEF2C, METTL3, MGLL, MISP, MORC4, MSLN, MSRA, MUC5B, N4BP3, NAV3, NDRG1, NEBL,
NECAP2, NEGR1, NES, NEURL1B, NFKBIZ, NOTCH3, NOTCH4, NPAS3, NTF3, NXN, NYAP2, OAS1, OASL, OPLAH, OSBPL5, PCDH7, PDE2A, PDLIM5, PDZK1IP1, PEG10, PISD, PLB1, PLEKHA7, PLTP, PMVK,
POP5, POU2F2, PPARGC1A, PPM1H, PPM1L, PPP2R2C, PRCD, PRCP, PROKR1, PRR36, PSCA, PTGS2, PTN, PTP4A3, PXN, RAB17, RAB27B, RAB37, RAB3D, RAPGEF3, RARRES2, RASSF9, RBPMS2, RGCC, RGL1,
RGMB, RHPN1, RIMS3, RIPOR2, RNASE4, RNF180, ROBO4, RPP25, RPS6KA2, RRBP1, SAA1, SAA2, SAA4, SAT1, SBSN, SCARA3, SCARB1, SCEL, SCG5, SCIN, SDC2, SERPINB10, SERPINB2, SERPINB3, SERPINB4,
SERPINB7, SFXN2, SH3BP4, SHCBP1, SLC1A3, SLC28A3, SLC29A3, SLC29A4, SLC40A1, SLC6A19, SLC7A2, SLFN5, SMAD6, SPEG, SPINK1, SPINK4, SPINT1, SPTSSB, STIMATE, SYT9, TEFM, TENM4, TFF1, TFF2, TFF3,
TFPI, THSD4, TIE1, TIMM8A, TLNRD1, TMEM171, TMEM61, TMTC4, TNC, TNFSF12, TNFSF12-TNFSF13, TNFSF15, TNS4, TRPM4, TSPAN8, TULP3, TXNDC5, TXNIP, UGT8, UTRN, VSTM2L, WNK4, ZBTB7C, ZFYVE21, ZNF467,
ZNF704
